pentose-phosphate shunt, non-oxidative branch
Xenopus tropicalis, Gene Ontology annotations

The branch of the pentose-phosphate shunt which does not involve oxidation reactions. It comprises a series of sugar phosphate interconversions, starting with ribulose 5-P and producing fructose 6-P and glyceraldehyde 3-P.

Identifier: GO:0009052
Synonyms: pentose phosphate pathway, non-oxidative branch; pentose phosphate shunt, non-oxidative branch; pentose-phosphate pathway, non-oxidative branch
Parent terms: is a generation of precursor metabolites and energy; is a glyceraldehyde-3-phosphate metabolic process; part of pentose-phosphate shunt
Aspect: biological process
Evidence codes: IBA biological aspect of ancestor; IEA electronic annotation

Genes annotated directly (1):
- rpia (ribose 5-phosphate isomerase A): acts upstream of or within, IEA | involved in, IBA

Genes annotated directly: involved in, IBA (5):
- LOC105947067 (transaldolase)
- rpe (ribulose-5-phosphate-3-epimerase)
- shpk (sedoheptulokinase)
- taldo1 (transaldolase 1)
- tkt (transketolase)
